Phenotype: abnormal temporal bone zygomatic process morphology
Species: Mus musculus
Database: Mouse Genome Informatics, Mammalian Phenotype annotations of single-gene genotypes
Description: any structural anomaly of the long, arched process that projects from the lower region of the squamous part of the temporal bone and articulates with the zygomatic bone; this process is at first directed lateralward, its two surfaces looking upward and downward; it then appears as if twisted inward upon itself, and runs forward, its surfaces now looking medialward and lateralward
Identifier: MP:0030261
Synonyms: abnormal temporal zygomatic process morphology; abnormal zygomatic process of temporal bone morphology
Parent terms: is a abnormal temporal bone morphology
Child terms with annotated genes: absent temporal bone zygomatic process (1)

Genes whose perturbation gives this phenotype (2):
- Ednra (endothelin receptor type A): Ednra<tm1Hku>/Ednra<tm1Hku> PMID:18199583; Ednra<m1Mhda>/Ednra<+> PMID:27671791
- Prkra (protein kinase, interferon inducible double stranded RNA dependent activator): Prkra<rep>/Prkra<rep> PMID:22194846
